Organism: Homo sapiens
Source: miEAA, NPInter precursor

microRNAs (1):
- hsa-mir-30c-1

microRNA set: UBXN1
